Gene set: positive regulation of catabolic process (GO:0009896)
Species: Caenorhabditis elegans
Database: WormEnrichr library GO Biological Process GeneRIF Predicted zscore
Set type: genes predicted for the term from their co-expression with genes already linked to it

Genes (200):
rig-6 T13H5.1 madd-2 F43B10.1 jnk-1 wdr-62 pde-6 nep-11 vab-19 pes-7 fmil-1 ncs-2 zfh-2 gbb-1 ilcr-1 gei-1 Y43F8C.3 egl-2 unc-104 deb-1 klp-4 DH11.5 Y64G10A.7 dep-1 pan-1
tub-2 H10E21.5 mca-3 mig-39 apa-2 mpz-1 unc-9 qui-1 par-1 fdgt-1 dlk-1 unc-64 slo-2 C26D10.6 lin-59 ace-2 unc-80 bam-2 F32B5.7 fln-2 dyc-1 cca-1 pde-4 lin-2 syg-1
unc-82 lgc-39 rbf-1 gap-1 daf-4 camt-1 egl-19 pry-1 rpy-1 gfrl-1 ptp-3 unc-14 pde-1 lec-3 unc-83 lim-9 daf-5 clip-1 T23F2.2 aex-3 inx-1 cccp-1 sma-9 dnbp-1 B0198.3
nep-21 bar-1 hlb-1 ckr-2 ncx-2 trk-1 sup-37 unc-2 dyn-1 xbx-5 unc-49 H11E01.3 soc-2 olrn-1 F13D2.1 lin-18 pdfr-1 kin-1 kcc-2 kin-2 plc-1 dgk-5 unc-41 egl-8 rbc-1
nkb-1 klc-2 unc-103 wdfy-3 mlk-1 unc-79 jph-1 hlh-30 spv-1 abts-3 eps-8 unc-13 egl-15 F21D12.3 hif-1 tpa-1 unc-68 C14A4.12 mrp-1 pitp-1 glt-4 acy-3 zoo-1 tom-1 lev-10
cfi-1 unc-53 ZC190.4 gpa-7 F28C1.3 zfp-1 cpna-5 saeg-1 mgl-2 unc-43 jac-1 egl-10 hir-1 dgk-1 ceh-18 cest-26 rskn-2 slo-1 bug-1 rig-3 rhgf-1 K05F1.6 sad-1 exc-7 C34F6.10
ncr-1 tax-6 twk-2 max-1 T12A7.2 K09F5.6 unc-16 vhp-1 Y54G2A.26 unc-7 gpcp-1 F28E10.1 K02A6.3 rgs-6 tmc-1 nlg-1 mef-2 exc-5 unc-10 T28D6.4 shn-1 sipa-1 hda-4 nep-2 unc-33
nrx-1 lfi-1 egl-44 ptl-1 marc-5 cdh-1 plx-2 kin-29 rpm-1 syd-1 lin-14 unc-36 nhx-4 dmsr-8 frm-3 unc-44 cla-1 unc-70 sem-4 atgp-1 nhr-88 unc-73 ptp-1 nlr-1 ida-1
